Organism: Homo sapiens
Source: miEAA, NPInter precursor

microRNAs (2):
hsa-mir-30c-1 hsa-mir-32

microRNA set: IKZF4
